RFX8 (regulatory factor X8)
Homo sapiens, ChEA3 tissue library, lymphatic

Content: genes co-expressed with the factor in samples of this tissue

Co-expressed genes (300):
GAPDHP67, GAPDHP65, GAPDHP69, GBA1, PGAM1, RPS26P13, PLIN3, COPS8, GAPDHP58, ALDOA, NPTX2, FAM162B, GAPDH, LGALS1, CD63, DUSP6, SARS1, GAPDHP40, FTLP3, ENO1, CAVIN3, GAPDHP32, CEP15, PGAM4, SHC1,
SLC20A1, RPSAP9, MINPP1, SURF4, TUBB3, PKMP2, AP2S1, GSS, FUCA2, MYDGF, GAPDHP74, ARF4, TRIB3, NIBAN2, P4HA2, PSMD14, ITGA5, ZNF560, TWIST1, TUBB4B, LDHA, AOX1, PHLDA2, RP11-959F10.5, SLC16A3,
FBLL1, TMED9, GAPDHP66, ALX1, RP11-79P5.10, PPIL1, CHPF, TRNP1, PKMP5, TPI1, GSTO1, RIBC2, MYO1B, CDKN2A, NEFH, TIMP1, VKORC1, ECM1, RPN2, BSG, PCDHGA12, LDHAP7, TXN, VGF, CLEC11A,
PKM, STOML2, RHOC, BMP1, FOXL1, HARS1, GAPDHP44, PRADC1, GAPDHP38, CISD1, SNRPB, TXLNA, DDX49, BTF3P10, GAPDHP71, PSMD8, IRX5, CASP7, PSMC3, IGFN1, FN1, IL31RA, FBXW9, RP11-234B24.6, SLC1A5,
ARHGEF33, GAPDHP25, AKIP1, RP11-516A11.1, MRPL17, SATB2, GPRIN1, TK1, RAB38, HSPA9, GPC1, TMEM115, BCL2L2-PABPN1, XRCC6P2, EMC3, TCN2, PCGF6, NCDN, STRIP2, LDHAP3, PGK1, RP11-756P10.3, LAP3P2, TUBAP1, ACOT4,
PSAT1, GAPDHP60, SFXN1, DTYMK, MT2A, NELFE, DDIT4L, GBX1, TXNDC9, IFRD2, ELOVL3, NHLRC1, RP11-529K1.3, POP7, C14orf39, LMAN2, CMPK2, RTN4RL1, LY6E, RP11-33A14.3, HOXC8, UQCRFS1P1, AC013470.6, YAP1P1, CDK5,
COL25A1, LRRC42, RP4-641G12.4, RP11-297L17.6, MIF, CTD-3162L10.5, CTSB, TEDC2, TOMM40L, CCT7, CSTF2, FTH1P23, WNT5A, MAD2L2, RRM2, ATP5F1B, GPI, DPCD, SERPINH1P1, NCKIPSD, SPP1, LGALS3BP, EBP, SLC3A2, BTG4,
STIP1, SDC4, HEXB, BMS1P15, CNP, STX1A, RP11-235G24.2, F3, EIF2S1, GGH, TCF19, THAP10, PCDHGC5, HOXB6, PSMB5, EVA1B, DLX1, RP11-80H5.5, YARS1, LOXL2, EIF4A1P4, RPL23P11, CDC37, RALB, UBTD1,
EIF4A1P2, MTHFD1, GOLT1B, BRME1, ISG15, CTD-2278I10.6, ARHGAP18, LDHAP5, GLO1, PLOD1, IFI6, AAMP, COMT, SNAP25, ZNF849P, WNT5B, CTPS1, EIF4EBP1, UCN2, NTMT1, RUVBL2, SDHB, RECQL, ETF1, FKBP10,
AIMP2, PLOD2, ADRM1, MRPL15, CHCHD2P2, AC004870.5, ARPC1A, PFKP, GPAA1, CHAC1, TAF7L, NUDT5, AGTRAP, APBB2, FOXE3, MEPE, AC009133.22, HROB, SPX, NABP2, ECE2, SYDE1, BCKDK, CTB-60B18.22, IFI35,
CCL23, ITGB5, NRSN2, AC234582.2, EMC7, HNRNPKP2, ANXA2P1, NR5A2, HSPD1P9, DSCC1, H3C9P, TCP1, ENO1P1, COL21A1, ARF1, WDR1, SLC39A7, NCSTN, PGD, PKD1, ACTR1A, KEAP1, PFN2, IL36R, ACTBP9,
SEC13, MVP, STRAP, CTSL3P, HSPA2, DHCR7, ARL9, DYNLT5, THOC3, FKBP14, GCK, PSMD11, TUBG1, MORN2, CPA4, RGMB, HSPA8P7, DCUN1D5, OAS3, PSMD1, ZMPSTE24, PSMA1, CRISPLD1, EIF5A, NAA20
